Organism: Homo sapiens
Source: miEAA, miRPathDB WikiPathways mature

microRNAs (60):
- hsa-miR-1-3p
- hsa-miR-10b-5p
- hsa-miR-122-5p
- hsa-miR-124-3p
- hsa-miR-125b-5p
- hsa-miR-126-3p
- hsa-miR-1295b-5p
- hsa-miR-133a-5p
- hsa-miR-133b
- hsa-miR-136-3p
- hsa-miR-143-3p
- hsa-miR-145-5p
- hsa-miR-146a-5p
- hsa-miR-146b-5p
- hsa-miR-148a-3p
- hsa-miR-152-3p
- hsa-miR-155-5p
- hsa-miR-182-5p
- hsa-miR-194-5p
- hsa-miR-199a-3p
- hsa-miR-199a-5p
- hsa-miR-203a-3p
- hsa-miR-218-5p
- hsa-miR-221-3p
- hsa-miR-223-3p
- hsa-miR-30a-5p
- hsa-miR-30c-5p
- hsa-miR-3191-5p
- hsa-miR-3197
- hsa-miR-326
- hsa-miR-34a-5p
- hsa-miR-365a-3p
- hsa-miR-378a-3p
- hsa-miR-3927-5p
- hsa-miR-4260
- hsa-miR-450a-2-3p
- hsa-miR-450a-5p
- hsa-miR-451a
- hsa-miR-4675
- hsa-miR-4720-3p
- hsa-miR-4741
- hsa-miR-487a-3p
- hsa-miR-494-3p
- hsa-miR-542-5p
- hsa-miR-5572
- hsa-miR-5580-5p
- hsa-miR-574-3p
- hsa-miR-591
- hsa-miR-605-5p
- hsa-miR-626
- hsa-miR-6764-3p
- hsa-miR-6810-5p
- hsa-miR-6824-3p
- hsa-miR-6846-3p
- hsa-miR-6857-5p
- hsa-miR-6876-3p
- hsa-miR-6881-5p
- hsa-miR-7-5p
- hsa-miR-7978
- hsa-miR-9-3p

microRNA set: Ebola Virus Pathway on Host
